Transcription factor: TCF4 (transcription factor 4)
Species: Homo sapiens
Database: ChEA3 tissue library, skin
Content: genes co-expressed with the factor in samples of this tissue

Co-expressed genes (300):
ARID1B, HOOK3, LRIG2, ZFP14, LPP, ATAD2B, BAZ2B, KMT2E, ZC3H6, SMARCA2, SASH1, TNRC6B, MARCHF1, RPS6KA5, N4BP2L2, FRY, FGD5, HYCC2, SHE, SMIM14, CNKSR3, FAM221A, ZNF431, TFDP2, CARD8,
RABGAP1L, XRN1, MBD5, ANKRD12, DMAC2L, SELENOP, PCF11, ZNF280D, GABPB2, EMCN, LIFR, TMEM106B, CLEC7A, EPC1, ABCA9, CENPC, ARID4B, NFIA, CACNB4, GAN, ZBTB20, TGFBR3, RNF115, MAP3K1, SENP7,
PIAS2, L3MBTL4, AVPR1A, ATF7IP, RBMS1, ZBTB25, N4BP2L1, AFF1, ZNF292, YPEL2, TULP4, SCAI, AGO3, SLC16A10, TAF1, RP11-437B10.1, RORA, INO80D, SMAD4, EVI5, P2RY14, EBF1, TMEM65, PCMTD1, FBXW7,
NFAT5, LY75, UBN2, TET2, SLC35A3, SLC16A7, ZNF264, ZMAT1, SHPRH, NFIB, NHLRC2, CD302, RP11-504P24.3, APPBP2, CFLAR, ZNF506, TNFRSF19, EXOSC6, SCN7A, PREX2, RNF125, KLF8, SPATA6L, ZNF677, IGSF6,
TCAF2, TOGARAM2, CALCRL, ZNF154, RC3H1, CORIN, MS4A6A, MBNL2, CLK4, CARF, ATP7A, PLEKHM3, YAF2, NCOA2, PLEKHH2, DYRK1A, STARD9, GCSAML, CLK1, HACE1, ZDHHC17, VPS13B, CTDSPL2, CSF2RB, PEAK1,
SMAD2, GLB1L3, SLC60A2, MAP4K5, REST, ATP6V0A2, ZNF383, ZNF844, CEP43, SSTR2, ZNF548, SIAH1, GLCCI1, MCF2L2, HIPK3, EYS, PHC3, SH3BP2, DDHD1, CILK1, PJA2, QKI, NEBL, PGAP1, ADAMTSL3,
ZNF26, SLC35E3, MAF, FLI1, CD1E, CD34, CA5A, SLC40A1, ZC3H11A, HLA-DQA1, ZNF273, WDFY3, POU5F2, BCL11B, ZDHHC21, MAP3K2, CA13, ITGA9, MBTD1, TRPM7, BCL11A, CLEC2A, BRWD3, RP5-1000K24.2, FER,
MED13, LHFPL5, ZNF224, SLC25A16, CDC42SE2, RP11-153M7.3, ABCC9, RYR3, KLRD1, TPRG1, AXIN2, BRWD1, EPS15, SLC71A3P, FGD2, SLC15A1, ARPIN, GPR155, GPR137C, LILRB5, CRLF3, ATP10B, ATF7IP2, MANSC1, SLC1A6,
RCOR3, CD1A, PPM1L, USP8, AKAP5, MPV17L, DCLK1, ATP8B4, TMC2, RNPC3, LRCH3, PLEKHA1, ETFBKMT, CLCN3, TAL1, MS4A7, SYNE1, CCDC30, HIPK1, ZNF345, CNOT2, ARHGAP28, C4orf36, INSYN2A, MTND5P26,
HECW2, COL28A1, RSBN1L, GLIPR1L2, ABI2, FAM13C, SNIP1, BMS1P1, ZNF891, PPP1R2, MED13L, ARL5A, PDE6A, CCL28, MAPK8, FAM153B, RUFY2, EFHC1, DLG2, MRTFB, SFT2D2, ADH4, ZKSCAN1, CCR6, ZNF382,
ABCA6, ARNT, FBXL20, CLN5, PLEKHA3, SAG, SERPINA10, SLFN12L, ZC2HC1A, RASGRP3, BMPR2, SSPN, ZNF772, MSL2, MOB1B, HECA, FAM228B, GALR1, ASPA, PPP1R12A, MYB, ADAM32, MEF2C, PTGER3, ZBTB43,
MTHFD2L, INTU, ANGPTL1, RP11-744O11.2, PRDM2, CDKL5, HEATR5B, ELF2, SRRM1, ABHD18, KIR3DX1, ZDHHC15, PKD1L2, FAM135A, SLC44A1, FAABTP, LVRN, TMEM168, HTRA4, CFAP69, PCDHB16, NHLRC3, ALG13, CEP68, GLDN
